Organism: Homo sapiens
Source: Human Phenotype Ontology gene annotations

Genes with this phenotype in their diseases (92):
- ADGRG1 (adhesion G protein-coupled receptor G1): Bilateral frontoparietal polymicrogyria (ORPHA:101070, frequent); bilateral frontoparietal polymicrogyria (OMIM:606854, 2/2)
- AGTPBP1 (ATP/GTP binding carboxypeptidase 1): Pontocerebellar hypoplasia type 1 (ORPHA:2254, frequent); neurodegeneration, childhood-onset, with cerebellar atrophy (OMIM:618276, 1/13)
- AHCY (adenosylhomocysteinase): S-adenosylhomocysteine hydrolase deficiency (ORPHA:88618, frequent)
- ALG3 (ALG3 alpha-1,3- mannosyltransferase): ALG3-CDG (ORPHA:79321, very rare)
- AMPD2 (adenosine monophosphate deaminase 2): pontocerebellar hypoplasia type 9 (OMIM:615809, 8/8)
- APC2 (APC regulator of Wnt signaling pathway 2): cortical dysplasia, complex, with other brain malformations 10 (OMIM:618677, 2/12)
- ARHGEF2 (Rho/Rac guanine nucleotide exchange factor 2): neurodevelopmental disorder with midbrain and hindbrain malformations (OMIM:617523, 2/2)
- ASNS (asparagine synthetase (glutamine-hydrolyzing)): congenital microcephaly - severe encephalopathy - progressive cerebral atrophy syndrome (OMIM:615574, 8/12)
- ATXN8 (ataxin 8): Spinocerebellar ataxia type 8 (ORPHA:98760, occasional)
- ATXN8OS (ATXN8 opposite strand lncRNA): Spinocerebellar ataxia type 8 (ORPHA:98760, occasional)
- B3GALNT2 (beta-1,3-N-acetylgalactosaminyltransferase 2): muscular dystrophy-dystroglycanopathy (congenital with brain and eye anomalies), type a, 11 (OMIM:615181, 2/7)
- BORCS8 (BLOC-1 related complex subunit 8): neurodegeneration, infantile-onset, with optic atrophy and brain abnormalities (OMIM:620987, 5/5)
- BRF1 (BRF1 general transcription factor IIIB subunit): cerebellar-facial-dental syndrome (OMIM:616202, 2/6); Cerebellar-facial-dental syndrome (ORPHA:444072, occasional)
- CASK (calcium/calmodulin dependent serine protein kinase): syndromic X-linked intellectual disability Najm type (OMIM:300749, 5/5); X-linked intellectual disability, Najm type (ORPHA:163937, very frequent)
- CDK4 (cyclin dependent kinase 4): primary autosomal recessive microcephaly 31 (OMIM:621507, 1/2)
- CDON (cell adhesion associated, oncogene regulated): Septopreoptic holoprosencephaly (ORPHA:280195, occasional)
- CLCN3 (Cl-/H+ antiporter 3): neurodevelopmental disorder with hypotonia and brain abnormalities (OMIM:619512, 3/9)
- CRIPTO (cripto, EGF-CFC family member): Septopreoptic holoprosencephaly (ORPHA:280195, occasional)
- CRNKL1 (crooked neck pre-mRNA splicing factor 1): progressive microcephaly with simplified gyral pattern and cerebellar hypoplasia (OMIM:621436, 9/9)
- DCC (DCC netrin 1 receptor): gaze palsy, familial horizontal, with progressive scoliosis, 2 (OMIM:617542, 3/3)
- DEPDC5 (DEP domain containing 5, GATOR1 subcomplex subunit): developmental and epileptic encephalopathy 111 (OMIM:620504, 3/8)
- DISP1 (dispatched RND transporter family member 1): Septopreoptic holoprosencephaly (ORPHA:280195, occasional)
- DLL1 (delta like canonical Notch ligand 1): Septopreoptic holoprosencephaly (ORPHA:280195, occasional)
- DOCK7 (dedicator of cytokinesis 7): Early-onset epileptic encephalopathy-cortical blindness-intellectual disability-facial dysmorphism syndrome (ORPHA:411986, frequent); developmental and epileptic encephalopathy, 23 (OMIM:615859, 2/3)
- EIF4A2 (eukaryotic translation initiation factor 4A2): neurodevelopmental disorder with hypotonia and speech delay, with or without seizures (OMIM:620455, 4/4)
- EPG5 (ectopic P-granules 5 autophagy tethering factor): Vici syndrome (ORPHA:1493, frequent)
- EXOSC1 (exosome component 1): pontocerebellar hypoplasia, type 1F (OMIM:619304, 1/1)
- EXOSC3 (exosome component 3): Pontocerebellar hypoplasia type 1 (ORPHA:2254, frequent)
- EXOSC8 (exosome component 8): Pontocerebellar hypoplasia type 1 (ORPHA:2254, frequent)
- EXOSC9 (exosome component 9): Pontocerebellar hypoplasia type 1 (ORPHA:2254, frequent)
- FEM1B (fem-1 homolog B): neurodevelopmental disorder with behavioral, ear, and skeletal abnormalities (OMIM:621263, 1/4)
- FGF8 (fibroblast growth factor 8): Septopreoptic holoprosencephaly (ORPHA:280195, occasional)
- FKRP (fukutin related protein): Congenital muscular dystrophy with cerebellar involvement (ORPHA:370959, occasional); muscular dystrophy-dystroglycanopathy (congenital with brain and eye anomalies), type A5 (OMIM:613153, 1/1)
- FOXH1 (forkhead box H1): Septopreoptic holoprosencephaly (ORPHA:280195, occasional)
- GAS1 (growth arrest specific 1): Septopreoptic holoprosencephaly (ORPHA:280195, occasional)
- GLI2 (GLI family zinc finger 2): Septopreoptic holoprosencephaly (ORPHA:280195, occasional)
- GMPPB (GDP-mannose pyrophosphorylase B): muscular dystrophy-dystroglycanopathy (congenital with brain and eye anomalies), type A14 (OMIM:615350, 1/7); Congenital muscular dystrophy with cerebellar involvement (ORPHA:370959, occasional)
- GPHN (gephyrin): sulfite oxidase deficiency due to molybdenum cofactor deficiency type C (OMIM:615501, 1/1)
- GTF3C3 (general transcription factor IIIC subunit 3): neurodevelopmental disorder with dysmorphic facies, brain anomalies, and seizures (OMIM:621201, 1/1)
- INPP4A (inositol polyphosphate-4-phosphatase type I A): neurodevelopmental disorder with growth impairment, quadriparesis, and poor or absent speech (OMIM:621354, 4/9)
- LARGE1 (LARGE xylosyl- and glucuronyltransferase 1): muscular dystrophy-dystroglycanopathy (congenital with brain and eye anomalies), type A6 (OMIM:613154)
- MAB21L1 (mab-21 like 1): cerebellar, ocular, craniofacial, and genital syndrome (OMIM:618479, very rare); Cerebello-oculo-facio-genital syndrome (ORPHA:495875, frequent)
- MACF1 (microtubule actin crosslinking factor 1): lissencephaly 9 with complex brainstem malformation (OMIM:618325, 8/9)
- MARS2 (methionyl-tRNA synthetase 2, mitochondrial): combined oxidative phosphorylation defect type 25 (OMIM:616430, 1/2)
- MDH1 (malate dehydrogenase 1): developmental and epileptic encephalopathy, 88 (OMIM:618959)
- MED23 (mediator complex subunit 23): intellectual developmental disorder, autosomal recessive 18, with or without epilepsy (OMIM:614249, 2/2)
- MINPP1 (multiple inositol-polyphosphate phosphatase 1): pontocerebellar hypoplasia, type 16 (OMIM:619527, 1/8)
- NODAL (nodal growth differentiation factor): Septopreoptic holoprosencephaly (ORPHA:280195, occasional)
- PCLO (piccolo presynaptic cytomatrix protein): pontocerebellar hypoplasia type 3 (OMIM:608027, 11/11)
- PI4K2A (phosphatidylinositol 4-kinase type 2 alpha): neurodevelopmental disorder with hyperkinetic movements, seizures, and structural brain abnormalities (OMIM:620732, 3/3)
- PI4KA (phosphatidylinositol 4-kinase alpha): Gastrointestinal Defects and Immunodeficiency Syndrome 2 (OMIM:619708)
- PIGS (phosphatidylinositol glycan anchor biosynthesis class S): glycosylphosphatidylinositol biosynthesis defect 18 (OMIM:618143, 4/6)
- PLK4 (polo like kinase 4): microcephaly and chorioretinopathy 2 (OMIM:616171, 2/7)
- POGZ (pogo transposable element derived with ZNF domain): White-Sutton syndrome (ORPHA:468678, very rare)
- POMGNT1 (protein O-linked mannose N-acetylglucosaminyltransferase 1 (beta 1,2-)): Congenital muscular dystrophy with cerebellar involvement (ORPHA:370959, occasional); muscular dystrophy-dystroglycanopathy (congenital with impaired intellectual development), type B, 3 (OMIM:613151)
- POMK (protein O-mannose kinase): Congenital muscular dystrophy with cerebellar involvement (ORPHA:370959, occasional)
- POMT1 (protein O-mannosyltransferase 1): Congenital muscular dystrophy with cerebellar involvement (ORPHA:370959, occasional)
- POMT2 (protein O-mannosyltransferase 2): Congenital muscular dystrophy with cerebellar involvement (ORPHA:370959, occasional)
- PPIL1 (peptidylprolyl isomerase like 1): pontocerebellar hypoplasia, type 14 (OMIM:619301, 9/9)
- PRDM13 (PR/SET domain 13): pontocerebellar hypoplasia, IIA 17 (OMIM:619909)
- PTCH1 (patched 1): Septopreoptic holoprosencephaly (ORPHA:280195, occasional)
- PTPMT1 (protein tyrosine phosphatase mitochondrial 1): neurodevelopmental disorder with ataxia and brain abnormalities (OMIM:621199, 1/5)
- RELN (reelin): Norman-Roberts syndrome (OMIM:257320)
- RERE (arginine-glutamic acid dipeptide repeats): neurodevelopmental disorder with or without anomalies of the brain, eye, or heart (OMIM:616975, 1/8)
- ROBO1 (roundabout guidance receptor 1): neurooculorenal syndrome (OMIM:620305, 1/1)
- ROBO3 (roundabout guidance receptor 3): gaze palsy, familial horizontal, with progressive scoliosis 1 (OMIM:607313, 2/2)
- RTTN (rotatin): Microcephalic cortical malformations-short stature due to RTTN deficiency (ORPHA:468631, occasional)
- SETD2 (SET domain containing 2, histone lysine methyltransferase): Rabin-Pappas syndrome (OMIM:620155, 8/12)
- SHH (sonic hedgehog signaling molecule): Septopreoptic holoprosencephaly (ORPHA:280195, occasional)
- SIX3 (SIX homeobox 3): Septopreoptic holoprosencephaly (ORPHA:280195, occasional)
- SKOR2 (SKI family transcriptional corepressor 2): Valence-Farazi cerebellar ataxia syndrome (OMIM:621386, 1/1)
- SLC25A46 (solute carrier family 25 member 46): Pontocerebellar hypoplasia type 1 (ORPHA:2254, frequent); pontocerebellar hypoplasia, type 1E (OMIM:619303, 4/4)
- SLC5A6 (solute carrier family 5 member 6): neurodegeneration, infantile-onset, biotin-responsive (OMIM:618973, 1/1)
- SMARCA2 (SWI/SNF related BAF chromatin remodeling complex subunit ATPase 2): blepharophimosis-impaired intellectual development syndrome (OMIM:619293, 1/14)
- SNX14 (sorting nexin 14): Intellectual disability-coarse face-macrocephaly-cerebellar hypotrophy syndrome (ORPHA:397709, occasional)
- STIL (STIL centriolar assembly protein): Septopreoptic holoprosencephaly (ORPHA:280195, occasional)
- STUB1 (STIP1 homology and U-box containing protein 1): Autosomal recessive cerebellar ataxia due to STUB1 deficiency (ORPHA:412057, occasional)
- TBC1D23 (TBC1 domain family member 23): pontocerebellar hypoplasia, type 11 (OMIM:617695, 4/4)
- TGIF1 (TGFB induced factor homeobox 1): Septopreoptic holoprosencephaly (ORPHA:280195, occasional)
- TOE1 (target of EGR1, exonuclease): pontocerebellar hypoplasia type 7 (OMIM:614969, 12/12)
- TRAPPC12 (trafficking protein particle complex subunit 12): Early-onset progressive encephalopathy-hearing loss-pons hypoplasia-brain atrophy syndrome (ORPHA:500144, frequent); early-onset progressive encephalopathy-hearing loss-pons hypoplasia-brain atrophy syndrome (OMIM:617669, 3/3)
- TSEN15 (tRNA splicing endonuclease subunit 15): pontocerebellar hypoplasia, type 2F (OMIM:617026, 2/2)
- TSEN54 (tRNA splicing endonuclease subunit 54): pontocerebellar hypoplasia type 4 (OMIM:225753, 1/1); pontocerebellar hypoplasia type 2A (OMIM:277470)
- TUBA1A (tubulin alpha 1a): Tubulinopathy-associated dysgyria (ORPHA:467166, very frequent)
- TUBB2B (tubulin beta 2B class IIb): Tubulinopathy-associated dysgyria (ORPHA:467166, very frequent); Polymicrogyria due to TUBB2B mutation (ORPHA:300573, occasional)
- TUBB3 (tubulin beta 3 class III): Tubulinopathy-associated dysgyria (ORPHA:467166, very frequent)
- UBE2A (ubiquitin conjugating enzyme E2 A): X-linked intellectual disability, Nascimento type (ORPHA:163956, occasional)
- VPS51 (VPS51 subunit of GARP complex): pontocerebellar hypoplasia, type 13 (OMIM:618606, 1/1)
- VRK1 (VRK serine/threonine kinase 1): Pontocerebellar hypoplasia type 1 (ORPHA:2254, frequent); pontocerebellar hypoplasia type 1A (OMIM:607596, 1/2)
- WNT1 (Wnt family member 1): osteogenesis imperfecta type 15 (OMIM:615220)
- ZIC1 (Zic family zinc finger 1): structural brain anomalies with impaired intellectual development and craniosynostosis (OMIM:618736, 3/9)
- ZIC2 (Zic family zinc finger 2): Septopreoptic holoprosencephaly (ORPHA:280195, occasional)

Genes in whose patients this phenotype was looked for and not seen (2):
- SETD2 : autosomal dominant intellectual developmental disorder 70 (OMIM:620157, 0/3)
- VRK1 : neuronopathy, distal hereditary motor, autosomal recessive 10 (OMIM:620542, 0/8)

Further genes annotated to more specific terms (6):
- ATXN2 (ataxin 2)
- PMM2 (phosphomannomutase 2)
- PPP2R1A (protein phosphatase 2 scaffold subunit Aalpha)
- SEPSECS (Sep (O-phosphoserine) tRNA:Sec (selenocysteine) tRNA synthase)
- TSEN2 (tRNA splicing endonuclease subunit 2)
- TSEN34 (tRNA splicing endonuclease subunit 34)

Phenotype: Hypoplasia of the pons
Underdevelopment of the pons.
Identifier: HP:0012110
Synonyms: Pontine hypoplasia
Parent terms: is a Aplasia/Hypoplasia involving the central nervous system; is a Abnormal pons morphology
Child terms with annotated genes: Hypoplasia of the ventral pons (6); Olivopontocerebellar hypoplasia (12)
